microRNA set: TFDP1
Species: Homo sapiens
Database: miEAA, NPInter precursor

microRNAs (3):
hsa-mir-150, hsa-mir-210, hsa-mir-24-1
